Cyst wall
Homo sapiens, Enrichr library Jensen COMPARTMENTS

Set type: proteins located in a subcellular compartment
Resource: http://compartments.jensenlab.org/

Genes (137):
- 18S
- 28S
- ACSS2 (acyl-CoA synthetase short chain family member 2)
- ADAM8 (ADAM metallopeptidase domain 8)
- AFP (alpha fetoprotein)
- AGER (advanced glycosylation end-product specific receptor)
- AMELX (amelogenin X-linked)
- AMELY (amelogenin Y-linked)
- AMY2A (amylase alpha 2A)
- ARID3B (AT-rich interaction domain 3B)
- BAG1 (BAG cochaperone 1)
- BAG5 (BAG cochaperone 5)
- BRD4 (bromodomain containing 4)
- C1QTNF3 (C1q and TNF related 3)
- CA9 (carbonic anhydrase 9)
- CAD (carbamoyl-phosphate synthetase 2, aspartate transcarbamylase, and dihydroorotase)
- CAGE1 (cancer antigen 1)
- CALB2 (calbindin 2)
- CALCA (calcitonin related polypeptide alpha)
- CCL13 (C-C motif chemokine ligand 13)
- CD4 (CD4 molecule)
- CD40LG (CD40 ligand)
- CD5 (CD5 molecule)
- CD68 (CD68 molecule)
- CD79A (CD79a molecule)
- CDX2 (caudal type homeobox 2)
- CEACAM5 (CEA cell adhesion molecule 5)
- CES1 (carboxylesterase 1)
- CES2 (carboxylesterase 2)
- CHIT1 (chitinase 1)
- CLEC2A (C-type lectin domain family 2 member A)
- CNTN1 (contactin 1)
- COL14A1 (collagen type XIV alpha 1 chain)
- CRLF1 (cytokine receptor like factor 1)
- CRYBG1 (crystallin beta-gamma domain containing 1)
- CTSC (cathepsin C)
- CXCL14 (C-X-C motif chemokine ligand 14)
- CYS1 (cystin 1)
- DSCAM-AS1 (DSCAM antisense RNA 1)
- ENO2 (enolase 2)
- EPHA5 (EPH receptor A5)
- ERCC6 (ERCC excision repair 6, chromatin remodeling factor)
- ESR1 (estrogen receptor 1)
- FLT1 (fms related receptor tyrosine kinase 1)
- FRAS1 (Fraser extracellular matrix complex subunit 1)
- GALNT3 (polypeptide N-acetylgalactosaminyltransferase 3)
- GBGT1 (globoside alpha-1,3-N-acetylgalactosaminyltransferase 1 (FORS blood group))
- GNPDA1 (glucosamine-6-phosphate deaminase 1)
- GNPDA2 (glucosamine-6-phosphate deaminase 2)
- GSAP (gamma-secretase activating protein)
- GSPT1 (G1 to S phase transition 1)
- GSTO1 (glutathione S-transferase omega 1)
- GYS1 (glycogen synthase 1)
- GZMK (granzyme K)
- HLA-DRA (major histocompatibility complex, class II, DR alpha)
- HR (HR lysine demethylase and nuclear receptor corepressor)
- HRAS (HRas proto-oncogene, GTPase)
- HTRA3 (HtrA serine peptidase 3)
- IFNA17 (interferon alpha 17)
- IL6 (interleukin 6)
- IRX2 (iroquois homeobox 2)
- IVL (involucrin)
- IZUMO2 (IZUMO family member 2)
- KANTR (KANTR integral membrane protein)
- KRAS (KRas proto-oncogene, GTPase)
- KRT10 (keratin 10)
- KRT13 (keratin 13)
- KRT14 (keratin 14)
- KRT15 (keratin 15)
- KRT17 (keratin 17)
- KRT19 (keratin 19)
- KRT20 (keratin 20)
- KRT5 (keratin 5)
- KRT7 (keratin 7)
- KRT8 (keratin 8)
- LDLRAD4 (low density lipoprotein receptor class A domain containing 4)
- LHFPL5 (LHFPL tetraspan subfamily member 5)
- LHX2 (LIM homeobox 2)
- LONP1 (lon peptidase 1, mitochondrial)
- LRP3 (LDL receptor related protein 3)
- MAPKAPK2 (MAPK activated protein kinase 2)
- MME (membrane metalloendopeptidase)
- MMP2 (matrix metallopeptidase 2)
- MTO1 (mitochondrial tRNA translation optimization 1)
- MUC2 (mucin 2, oligomeric mucus/gel-forming)
- NCAM1 (neural cell adhesion molecule 1)
- NKX2-1 (NK2 homeobox 1)
- NKX2-2 (NK2 homeobox 2)
- NODAL (nodal growth differentiation factor)
- PADI2 (peptidyl arginine deiminase 2)
- PARVA (parvin alpha)
- PAX1 (paired box 1)
- PDPN (podoplanin)
- PHLDA1 (pleckstrin homology like domain family A member 1)
- PIGC (phosphatidylinositol glycan anchor biosynthesis class C)
- PIGQ (phosphatidylinositol glycan anchor biosynthesis class Q)
- PKHD1 (PKHD1 ciliary IPT domain containing fibrocystin/polyductin)
- POMGNT1 (protein O-linked mannose N-acetylglucosaminyltransferase 1 (beta 1,2-))
- PRKCSH (PRKCSH beta subunit of glucosidase II)
- PVR (PVR cell adhesion molecule)
- REG3A (regenerating family member 3 alpha)
- RIN1 (Ras and Rab interactor 1)
- RPL34 (ribosomal protein L34)
- SACS (sacsin molecular chaperone)
- SAG (S-antigen visual arrestin)
- SDSL (serine dehydratase like)
- SELENBP1 (selenium binding protein 1)
- SIX1 (SIX homeobox 1)
- SIX6 (SIX homeobox 6)
- SKIC3 (SKI3 subunit of superkiller complex)
- SLC13A1 (solute carrier family 13 member 1)
- SMUG1 (single-strand-selective monofunctional uracil-DNA glycosylase 1)
- SNRPA (small nuclear ribonucleoprotein polypeptide A)
- SYP (synaptophysin)
- TFDP3 (transcription factor Dp family member 3)
- TG (thyroglobulin)
- TGM3 (transglutaminase 3)
- TNC (tenascin C)
- TP53 (tumor protein p53)
- TSC22D1 (TSC22 domain family member 1)
- TSLIG2 (tRNA splicing ligase complex subunit 2)
- TUBA4A (tubulin alpha 4a)
- TXNRD3 (thioredoxin reductase 3)
- UAP1 (UDP-N-acetylglucosamine pyrophosphorylase 1)
- UGP2 (UDP-glucose pyrophosphorylase 2)
- UGT1A10 (UDP glucuronosyltransferase family 1 member A10)
- UGT1A3 (UDP glucuronosyltransferase family 1 member A3)
- UGT1A4 (UDP glucuronosyltransferase family 1 member A4)
- UGT1A5 (UDP glucuronosyltransferase family 1 member A5)
- UGT1A7 (UDP glucuronosyltransferase family 1 member A7)
- UGT1A8 (UDP glucuronosyltransferase family 1 member A8)
- UGT1A9 (UDP glucuronosyltransferase family 1 member A9)
- UPF1 (UPF1 RNA helicase and ATPase)
- VEGFA (vascular endothelial growth factor A)
- WRNIP1 (WRN helicase interacting protein 1)
- WT1 (WT1 transcription factor)
- XK (X-linked Kx blood group antigen, Kell and VPS13A binding protein)
